Disease: Cerebral Astrocytoma
Species: Homo sapiens
Database: DisGeNET, all sources
UMLS: C0750935
Class: Neoplastic Process

Score 0.3 or more (25):
- ACVR1 (activin A receptor type 1)
- AR (androgen receptor)
- BRAF (B-Raf proto-oncogene, serine/threonine kinase)
- ESR1 (estrogen receptor 1)
- ESR2 (estrogen receptor 2)
- FGFR1 (fibroblast growth factor receptor 1)
- HGF (hepatocyte growth factor)
- HIF1A (hypoxia inducible factor 1 subunit alpha)
- KRAS (KRas proto-oncogene, GTPase)
- MET (MET proto-oncogene, receptor tyrosine kinase)
- MMP3 (matrix metallopeptidase 3)
- MMP9 (matrix metallopeptidase 9)
- NF1 (neurofibromin 1)
- NOTCH1 (notch receptor 1)
- NOTCH2 (notch receptor 2)
- NTRK2 (neurotrophic receptor tyrosine kinase 2)
- PTPN11 (protein tyrosine phosphatase non-receptor type 11)
- NCOA3 (nuclear receptor coactivator 3)
- LATS1 (large tumor suppressor kinase 1)
- NDRG1 (N-myc downstream regulated 1)
- DLL3 (delta like canonical Notch ligand 3)
- HEY1 (hes related family bHLH transcription factor with YRPW motif 1)
- HEY2 (hes related family bHLH transcription factor with YRPW motif 2)
- LATS2 (large tumor suppressor kinase 2)
- KIAA1549 (KIAA1549)

Score 0.1 to 0.3 (2):
- HRAS (HRas proto-oncogene, GTPase)
- TP53 (tumor protein p53)

Score below 0.1, mostly text-mined (5):
AQP4, TIMM8A, GFAP, MLRL, NES
